THAP9 (THAP domain containing 9)
Homo sapiens, ChEA3 tissue library, liver

Content: genes co-expressed with the factor in samples of this tissue

Co-expressed genes (300):
PPIEL, ZNF518A, SLC30A5, BMS1P3, PDXDC1, RP11-453E17.3, CTD-2207L17.1, RP11-23J9.7, NFATC3, RP11-27I1.4, RP4-614O4.11, CCL27, ULK4P2, AC092835.2, FAM91A1, RP5-1173I20.1, LA16C-306E5.2, PARGP1, SEC22B, HAPSTR1, BMS1P2, FGF10, BMS1P4, SCAMP1, OR2C3,
AC004381.8, AC010547.9, RP11-505K9.4, ZNF705EP, AC018804.6, GS1-259H13.13, RP11-295P9.13, UBXN8, RP11-303G3.6, RP11-211N8.3, RP3-465N24.5, RP11-885B4.2, RBBP4P2, ESRRAP2, CTD-2666L21.1, RPL23AP34, ADAM20P1, RP11-403P17.5, STRIP1, EIF2AK3, PGBD4P3, ZP3RP, PCBP2P1, AC213203.1, FAM238A,
CCDC179, MIPEPP3, BMS1P21, AC073135.8, CICP6, YTHDF3, RP11-274B21.13, RP11-369J21.13, TSSK1B, TEX12, GLUD1P6, API5P2, UBE2L2, XX-FW81066F1.2, RP11-111F5.5, PRIM2, ST13P5, PKD1L3, RP11-382B18.5, RP11-23J9.6, RP11-6B6.3, AC144568.4, SMURF2P1, CASP8AP2, PSMB3P2,
ST3GAL1P1, RP11-128B16.5, HCG22, AC092798.2, PARG, FAM25A, AC005779.2, SPINK7, HNRNPA1P62, RP11-343C2.9, ADRB3, MRPL35P3, RP11-100G15.12, RP11-15H20.8, AC007228.8, RP11-157L3.6, RP11-342A23.1, RP11-403I13.4, CCDC150P1, BP-2171C21.2, RP11-848G14.2, RP11-611O2.3, CTD-2285G11.1, HSFY2, TBC1D26,
RP11-15B24.3, FBP2, ENPP7P4, CLDN34, RP11-84A14.6, RP11-697N18.3, OR2A1, FAM91A3P, H3-7, RPL13P6, GPR79P, WASHC2FP, MUC22, RP11-69H7.2, INHCAP, RP11-403I13.9, CTD-2313N18.7, CCPG1, OR5BK1P, ZNF705A, PRPF18, RP11-343C2.7, RP11-508N22.9, SCGB1A1, RPL23AP51,
H3P4, BMS1P7, RP4-777O23.3, CTD-2547E10.6, CLCP1, RP11-73B2.6, ALG10, LRRC77P, RP11-10G12.2, AC010642.2, AC000095.12, CLCA4, CEP164P1, RNF2P1, GCSHP3, PFN1P6, DEFB109D, NKAPP1, AC007389.1, SLC6A21P, RCN1, CALML3, RP5-937E21.8, HNRNPA1P7, PSPC1P1,
LDHAL6B, MRPS31P5, OR6M3P, AP002884.2, LRTM3, RP11-475I24.9, RP13-210D15.4, HMGN2P38, PPP1R2P2, RP11-741G21.1, IDI2, PPP1R2, RP11-407P15.1, RP11-25H11.1, RP11-55J15.2, RP11-456N14.6, MED28P7, RP11-723O4.3, RP11-605P22.1, IMPA1P1, RP11-346J10.2, CTC-312O10.2, RP11-403F21.4, GNRHR, MYLK4,
AC018735.1, RP11-307N16.6, RP11-236F9.2, HMGN2P27, C5orf67, FADS2B, OR5AK2, RP11-1221G12.2, SLC39A12, PFN1P3, FAM25BP, ASB15, RP11-77K12.5, DEFB109B, RP11-478C6.2, RP11-295H24.3, DCP1A, NUS1P2, DYNLRB2, ADAD2, CH17-478G19.2, AL365273.1, GLUD1P3, RPS21P4, GOLGA8M,
TRGV1, MT1CP, RSU1P3, HMGB3P20, OFD1P6Y, RP11-50E11.2, RP11-98L12.2, DFFBP1, MYOT, CC2D2B, IFITM4P, RP11-123K3.4, LMAN1L, SIGLEC22P, AHCYP2, CIBAR1, CTC-250P20.2, GJA9, VPS11, TRIM26BP, C3orf80, PDE4DIPP4, ZNF550, PYY2, ADH7,
HMGN2P28, UBE2Q2P2, RP11-553K23.2, HMGN2P35, ANTXRLP1, ANKRD7, SAA2-SAA4, ZNF267, PCBP2, FAM238B, SMG1P6, PRSS51, AC243587.1, HMGN2P5, RP11-467J12.4, VDAC1P8, ZNRF2P2, SEPTIN14P19, ACSM5P1, BMS1, CFAP99, ATE1OSP, RPL23AP11, MT1DP, PTCHD3P1,
TMEM200C, HNRNPCP2, CTC-490E21.12, PZP2P, SPDYE18, CSNK2A3, SUGT1P1, PTMAP4, TAS2R12P, ZNF23, C1QTNF9B, AC023908.1, ANKRD20A17P, LRRC7, RP11-266K4.1, PGA5, RP11-212P7.1, XX-CR54.1, RP11-74C1.2, GLUD1P2, RP1-302G2.5, RP11-104G3.2, RP11-727A23.1, AC025263.3, AC009120.3,
RP5-1065J22.4, RPSAP41, SMIM2, RP1-37E16.12, OR5AK1P, RP11-119D9.4, AC130709.1, RP3-454G6.2, SPTLC1P1, RP11-141C7.5, RP11-702H23.2, RP11-574E24.3, COX7BP2, PPP1R2B, SUGT1P3, OR6E1P, RP11-353N4.5, RP11-345F18.1, YWHAEP7, RP11-834C11.7, CHSY3, RP11-795F19.5, RP11-143H17.1, RP11-322E11.6, NT5C1B
